Organism: Homo sapiens
Source: ChEA3 tissue library, lymphatic
Content: genes co-expressed with the factor in samples of this tissue

Co-expressed genes (300):
RBM45 PIGN FAM185BP ZNF749 TRAPPC11 ZSWIM3 HACL1 ZNF772 CMTR2 FBXO38 TAS2R31 OTUD6B ARL6 ZNF443 FOCAD SMARCAD1 G3BP1 FANCM GFM2 PARS2 ZNF776 USP38 PRMT6 DCLRE1A AC011330.5
FPGT POLR1B ZNF501 UBA6 IARS1 GTF2E1 ESYT1 PDE12 SRBD1 POMK LARS2 TMEM184C ZNF619 BRI3BPP1 RP11-529H22.1 SUV39H2 RP11-420K14.6 GTF2H1 BZW1P2 ZNF268 VMA21 IFT56 CLP1 EIF4BP5 ZNF613
SELENOI KBTBD4 RP11-578F21.1 SNX14 EXOC8 TPI1P2 ACTR8 COPB1 RP11-263K4.1 LDAH NUDCD1 IBTK PGM2 EXOC7 SLC39A9 ANKRD13C GNAI3 WASHC5 POLR2B ZNF16 GAPDHP61 RNF34 NBAS KLHL9 XPNPEP1
ASCC3 ELMOD2 CLCN3 EFTUD2 ZNF441 VIRMA RPL7P46 GAPDHP2 ZNF285 GUSBP4 ARMC1 PLLP CNOT7 ZFYVE1 ZNF678 AC013264.1 SPRTN PRORP FANCF CTD-2561J22.2 ANO7 CPSF2 IMPG1 SNRNP40 MTMR9
ZNF30 ERCC6L MRPS30 HK1 ETAA1 SLC33A1 ZNF460 FTH1P24 BNIP2 POFUT3 BZW1 ZNF35 RARS1 LYPLA1 NTAN1P2 UHMK1 TXLNA TSNAX AMMECR1 SMG8 ELOVL5 TSN CDC23 ARMCX5 RP11-777F6.3
HMGCR ZMYM1 ZBED8 RANBP17 RP4-682C21.2 ZNF287 TTC27 MFAP3 GNL3L AC009237.8 SEC23B HNRNPKP2 AC006116.27 WDR36 UEVLD PPAT TPRKBP2 RBPMSLP METTL25 NCBP1 RP11-823P9.3 SHPK SEC23IP ABCA11P MBLAC2
SLC35F5 EXOC2 WDR35 TRAPPC6B ZSCAN12 ASB7 PIGV PTER ZNF615 PRKDC RPE GTF2H2C_2 GS1-124K5.2 SLC25A39P1 YTHDF2 DCAF13P3 PARP4 GALNT4 NF2 NAT1 CCDC15 CTD-2514C3.1 ABCF2 STARD4 VTA1
MED23 EIF2S1 NUP54 LIN7C RP11-956A19.1 SPECC1L PANK3 XRCC5 ZNF790 RP11-835E18.4 ORC5 POP1 GNPDA2 KBTBD7 TMED3 RP11-378J18.6 HSPA8P15 FAM185A ARL6IP1 TPMTP2 AP000350.6 PRKAA1 RP11-598P20.3 KLHL18 RP11-444E17.6
TTI1 RP11-544M22.13 TTC9C ATG5 RP11-192M23.1 INTS2 GAPDHP39 SGMS1 ZG16B RP11-849F2.7 TOGARAM1 ZSCAN23 TLCD4-RWDD3 TRIM35 TBK1 CENPCP1 PPIP5K2 CRACR2A RNF152P1 SENP3-EIF4A1 MCTS2 RP11-767N6.2 NPM1P37 ATE1 RP11-349G13.3
TAS2R19 SEPSECS AP3M1 ZNF625-ZNF20 PET117 DDX60 TMED2 ZUP1 EXOC4 CDC42EP3P1 CENPL PMS2P5 CTD-2192J16.20 BNIP3P8 LENEP RP11-488L18.3 UPRT ZNF449 SCOCP1 BTF3L4P2 DMXL1 TAS2R46 ZNF730 DCDC2B C5orf22
RP2 GPATCH2 PAPSS1 KLHL11 RBBP4P1 ZNF726 KNSTRN TIGD6 FBXW9 ZWILCH NAA35 TARS1 PRH2 DOLK AP1AR ACLY WDR11 TAS2R20 TIGD4 SRFBP1 ATPSCKMT POLE2 DHX15 TRUB1 RYKP1
GSKIP RP11-713H12.2 GFM1 RP11-224O19.4 PRDX2P3 XRCC6 ANKRD61 DYNC1LI1 TMX3 AQR AC124312.1 CCNC BDP1 INTS4 UBE2FP3 MLH3 LMAN2L SECISBP2L URB2 CUL2 MTBP RETREG3 CTD-2566J3.2 CTD-3138B18.4 RBL1

Transcription factor: ZNF132 (zinc finger protein 132)
